LB831-BLC
Homo sapiens, Harmonizome dataset COSMIC Cell Line Gene CNV Profiles

Set type: cell line
Association: gene-cell line associations by copy number variation of gene across cell lines
Measurement: copy number variation by microarray

High copy number (3):
RGS4, RGS5, CCDC190

Low copy number (6):
RHD, GSTTP2, LOC391322, OR2T11, GSTT1, OR2T10
